Transcription factor: RARG (retinoic acid receptor gamma)
Species: Homo sapiens
Database: ChEA3 tissue library, retina
Content: genes co-expressed with the factor in samples of this tissue

Co-expressed genes (300):
CSF1, LMNA, EMP3, GLIS1, GJD3, HEXIM1, DOK1, RIN1, TOR4A, TNFRSF1A, TAGLN2, IKBKE, BAG3, PML, LGALS1, FLOT1, GGN, ALG1L6P, CAVIN1, TAX1BP3, S100A16, ANXA2, FHL3, SIX1, KCNN4,
PLIN3, MYOF, PRR16, FOXD1, TMEM171, SYNJ2, IFNWP19, EHD2, NIBAN2, TLN1, AXL, TM4SF1, ETHE1, CAV1, CBR3, C11orf68, MSRB3, AC234582.2, DCBLD1, FAM114A1, ARTN, PCDHGA11, S100A3, DRAP1, ARHGAP18,
RHBDF1, AHRR, RRBP1, LPCAT2, PRSS23, CALHM2, FHOD1, G6PD, RP11-761N21.2, VEGFC, TRIOBP, RP11-550F7.1, TMEM256-PLSCR3, VCL, FAM20C, STC2, FAH, KCNJ5-AS1, NMI, GNAI2, B3GNT9, CD151, NACC1, CBR1, TGFB1I1,
ADAT3, SLC29A1, CAPN2, SYNC, LAMC1, TRAM2, PDLIM7, HSPB1P1, RAB34, RRAS, ITGB5, CREB3L2, IFNA1, ANXA11, PCED1B, SPOCK1, ABC13-48559800H2.1, VEPH1, ITGB1, ADAMTSL1, IGFBP6, UBA7, CMTM7, VAMP5, RUNX2,
PLCB3, NQO1, ELK3, ILK, MMP2, FTH1P15, CKLF-CMTM1, HTR1D, UCN2, ANO10, DAMA-236L13.20, KCNIP3, NKX3-2, LRRC8E, RP13-128O4.3, MTX1LP, RAVER1, IQCJ-SCHIP1, ZYX, KLHL5, BAX, SYDE1, LXN, PYROXD2, FHL2,
HTATSF1P2, GALNT2, RP11-101E5.7, CCDC102A, SH3RF1, MYO18A, CLCF1, RP11-603B24.2, RP11-989E6.13, ARPC4, DENND10P1, TRIM8, HPCAL1, RP11-77K12.1, QSOX1, NANS, CHST3, CYP2F2P, SPATC1L, PPP1R14B, MGAT4B, KCNK2, FLNA, CBLN3, LMO7,
MSMP, RAB43, LAMP1, TPM2, MRC2, RP11-261C10.7, SZRD1, ICAM3, ZBTB42, IRF2BPL, TUBGCP2, ZNF575, RHOA, WWC3, ACTN4, CFL1, PPP1R9B, FOXA1, PSMD4P1, RNPEP, SIPA1, ITGA3, HDAC7, CSPG4P13, SORBS3,
ITGA5, DAB2, SH3BP4, SH3BGRL3, CNN2, DYSF, ARHGDIA, LRP10, MBOAT7, ZCCHC24, REXO2, RGS4, ULBP2, TNFRSF11A, MSN, RPS6KA2, MAMSTR, WDR1, PARVA, PLEKHF1, CCDC85B, CAST, POGLUT3, INHBA, TBC1D2,
TWIST1, HSD17B1P1, CYFIP1, PNPLA2, SFRP1, STEAP3, TBXA2R, CCDC9B, CTTN, SEC24D, MARVELD1, CD58, PMS2P10, TNS2, TAGLN2P1, TWF2, TICAM1, MVP, FOXS1, RP11-101E3.5, SNRPEP4, ZDHHC7, MAP7D3, CLMP, TICAM2,
CREB3L1, RP11-686D22.3, ANTXR2, RWDD2B, STAT6, SH3GL1, ALCAM, FAM120A, CDC42EP3, CHPF2, CTXN1, NGF, WNT10B, FAM86DP, SIX4, ARPC1B, FOXC2, POLR2L, GAS2L1, PSMB10, CCDC190, PAPSS2, RSU1, VASP, FXYD5,
CIMAP1C, SUSD5, IKBKG, AP2S1, ANXA1, MAP7D1, HSF2BP, PLK2, PARP4, STK17B, ISG15, CTB-50L17.10, RAB11FIP5, TMEM250, AC096582.9, KIF1C, MLPH, SLC25A43, ISY1-RAB43, CD44, REEP3, RP11-295K3.1, STK17A, ERLIN1, RP11-435F17.3,
RAB27B, PLAC1, TP53, GNG12, RP11-5A19.5, GLTP, SLC10A3, ADRA1B, TRADD, GNB2, FOXE1, VIM, SIM2, RP11-100G15.7, CITED2, INPPL1, FPGS, IFNA8, TK2, DPYD, LOXL2, ECHS1, CAPN1, FURIN, MPG
